Organism: Homo sapiens
Source: ChEA3 tissue library, all tissues
Content: genes co-expressed with the factor in samples of this tissue

Co-expressed genes (300):
WEE2, TRIM77, ACTL8, RP1-253B10.1, ZNF840P, OOEP, PTTG1, TUBB8P7, ACCSL, KPNA7, GDF9, REC114, NLRP9, NLRP4, BTG4, TUBB8, DPPA3, EBLN1, C11orf40, CFAP58, TUBB7P, RP3-454G6.2, OOSP2, BOD1, DPPA5,
BCL2L10, NLRP11, H1-1, NLRP13, DLGAP5, GEMIN5, TECTA, TUBB8B, ZAR1, DNMT1, TPRXL, OOSP1, ZAR1L, SOHLH2, FAM220A, TUBBP5, TUBB8P9, PABPN1L, PAIP1, HSF2BP, ARMC2, TUBB8P4, H1-8, PROSER1, GTF2A1L,
NCAPD2P1, UNC13C, CCNB3, TUBB8P10, MKRN6P, HNRNPA1P8, FIGLA, SH2D4A, IQUB, EZHIP, PCP4L1, AC226119.4, ZNF215, CNBD1, CDK7, SUPT20HL2, ADAD1, SLC6A5, ABCC6P1, ZC2HC1B, ARB2BP, OR8G5, DCDC2, SAXO1, EIF4E1B,
ZP4, DPPA3P2, NLRP5, CFAP96, ESCO2, PDE6C, TUBB8P6, ASS1P11, FAM228A, RBM46, B3GNT2, DMRTB1, FAM13A, UBE2Q2, SPDYC, PADI6, UHRF1, SPDL1, ZP2, GABRR3, RNF34, RP3-468K18.7, DEPDC7, CUL5, ALG1L15P,
ZSWIM3, SKP2, SASS6, ZNF155, KHDC3L, TENT4A, MICAL2, PDE8B, HPF1, TCL1A, IPO8, PKD1L3, RGS2, TUBB8P8, SLC38A8, AURKC, NANOS1, RIIAD1, AURKA, NAA11, CCDC25, CH507-42P11.2, IWS1, GPR39, RP11-529J17.3,
RBMX2, PCNA, CCDC15, CHEK1, BMP15, PARL, AC010091.1, GNAT2, TDRD1, TLE6, CCDC27, CLK3P2, UCMA, MSRA, SVOPL, TUBB8P11, BMP6, USP2, RP11-723O4.6, GNA14, SIN3A, GINS2, MAD2L1, ZP3, ZP1,
STAG3, HPSE2, NPM2, RNF38, PHEX, CKS1B, FZD3, DDX10, FBXW12, SKOR1, DNAI7, COX4I2, HENMT1, PDCL3, CHD7, HYLS1, BPGM, GPHA2, ASF1A, HMGB3, CENPS-CORT, ST13P12, C6orf52, GGACT, SYCP2,
UNC93A, KCNK9, CCNB2, CCNYL1, NSMCE4A, TGM7, NOC3L, PIWIL3, TBPL1, ESRP1, PNLDC1, KIF4A, C5orf34, SLIT2, PRDM10, RP1-153P14.3, ZNF281, IMPG2, CDH2, GPR37, PRPF40A, RP11-119D9.4, NLRP8, TMSB15A, TOPAZ1,
CCZ1, TMEM252, JARID2, RBP3, PLEK2, NBEAL1, CCNB1, HERC6, FAM222B, POLB, ZFAND2A, DCDC2C, BRCA2, ASTL, CNNM2, PRELID2, FAM90A24, LMX1A, PCARE, RP11-366M4.11, SYCP2L, TIAM1, ZIC3, ZIC2, RPS27,
KDM1B, ZNF571, ABCB4, PCDH11X, CSRP2, CCZ1B, NLRP2, GAB1, SALL2, PAXIP1, TAX1BP1, BEX3, HNRNPA1, GYG1, RBPMS2, IL17RD, ZNF618, CDCA2, KIF20B, BRDT, SLC5A11, TEX15, CHCHD3, KATNAL1, TNFSF12-TNFSF13,
MAEL, CCDC77, RAD51AP1, ZNF738, SDK2, UBE2U, MTF2, SLC27A6, LRRN1, SUMO2, COPS8, DCP2, MYO1H, MIS18A, HJURP, THYN1, HHLA2, NCAPH, TUBAL3, AC003989.4, CIRSR, NUF2, CNTNAP2, IGF2BP3, TAFA4,
SMC3, EFCAB10, COL4A6, SOX2, TPBG, MDK, HDGFL1, MTMR3, USH2A, SERHL2, RPL37A, ZNF280C, MIXL1, CCNG1, PPP4R4, SGO1, OR8G3, MAK, TRIM60, ZIC5, TICRR, RPL7AP64, RPL41, DOP1A, NR2E1

Transcription factor: OTX2 (orthodenticle homeobox 2)
